Organism: Homo sapiens
Source: GenCC gene-disease validity submissions

Genes (2):
- PCDH15 (protocadherin related 15): limited (unknown, Natera)
- CDH23 (cadherin related 23): strong (autosomal recessive, Labcorp Genetics (formerly Invitae)) PMID:11138008 PMID:11138009; definitive (autosomal recessive, G2P) PMID:11090341 PMID:11138009; definitive (autosomal recessive, Natera)

Disease: Usher syndrome type 1D
Identifier: MONDO:0010984
